Organism: Caenorhabditis elegans
Source: WormEnrichr library GO Biological Process GeneRIF
Set type: genes linked to the term through PubMed papers that mention both

Genes (14):
- rad-51 (DNA repair protein RAD51 homolog)
- unc-78 (Actin-interacting protein 1)
- chc-1 (putative clathrin heavy chain 1)
- ska-1 (SKA complex subunit 1)
- dhc-3 (Dynein Heavy Chain)
- aipl-1 (Anaphase-promoting complex subunit 4-like WD40 domain-containing protein)
- unc-60 (Actin-depolymerizing factor 2)
- epn-1 (ENTH domain-containing protein)
- unc-87 (Protein unc-87)
- pfn-1 (Profilin-1)
- tmd-2 (Tropomodulin)
- unc-6 (Netrin unc-6)
- ptrn-1 (Patronin (microtubule-binding protein) homolog)
- arp-6 (Actin-like protein C08B11.6)

Gene set: regulation of microtubule polymerization or depolymerization (GO:0031110)
